Organism: Homo sapiens
Source: Harmonizome dataset Pathway Commons Protein-Protein Interactions
Set type: interacting protein
Association: protein-protein associations from low-throughput or high-throughput protein-protein interaction data
Measurement: association by data aggregation

Genes (85):
ABCC4, ADGRL4, ATAD3A, ATAD3B, ATP13A2, ATP1B3, ATP5F1B, ATP5F1D, ATP5PB, ATP5PD, ATP5PF, ATP5PO, ATP6V0A2, ATXN10, BSG, CD209, CD40, CD44, CD47, CD59, CD63, CEP57, CERS2, CHP1, CLDND1,
CUL1, CYB5R1, EDC4, EMP1, EMP3, EZR, FAP, FBXW11, GIMAP5, GLMP, HADHA, HADHB, HGSNAT, IL13RA2, IPO9, ITGAM, ITGB2, LAMP1, LAMP2, LNPEP, LRPPRC, MPZL1, MPZL2, MSN, NCAPD3,
NPC1, NPTN, PACC1, PIP4P1, PLPP2, PRKDC, PRNP, PTGES3, PTPRJ, RDX, RNF213, RTN3, RTN4, SCAMP3, SCARB2, SKP1, SLC11A2, SLC12A2, SLC15A4, SLC29A1, SLC36A4, SLC3A2, SLC43A3, SLC46A1, SLC7A1,
SLC9A7, SLCO3A1, SLIRP, SPN, SPPL2A, SYPL1, TBC1D15, TMEM181, TMEM87A, TSPAN3

Set: ICAM2
intercellular adhesion molecule 2. The protein encoded by this gene is a member of the intercellular adhesion molecule (ICAM) family. All ICAM proteins are type I transmembrane glycoproteins, contain 2-9 immunoglobulin-like C2-type domains, and bind to the leukocyte adhesion LFA-1 protein. This protein may play a role in lymphocyte recirculation by blocking LFA-1-dependent cell adhesion. It mediates adhesive interactions important for antigen-specific immune response, NK-cell mediated clearance, lymphocyte recirculation, and other cellular interactions important for immune response and surveillance. Several transcript variants encoding the same protein have been found for this gene. [provided by RefSeq, Jul 2008] (NCBI Entrez Gene Database, 3384)
Link: http://www.ncbi.nlm.nih.gov/gene/3384
